Isosporiasis
Homo sapiens, Enrichr library Rare Diseases AutoRIF ARCHS4 Predictions

Set type: genes associated with a disease
Resource: https://amp.pharm.mssm.edu/geneshot/

Genes (200):
ABCD1, ACOD1, ACP2, ACP5, ADA2, ADGRE2, ADORA2A, AIF1, AMPD3, ARHGAP31, BCL3, C1QA, C1QC, C3AR1, C5AR1, CAPG, CCL2, CCL3, CCL3L3, CCR1, CCR5, CCRL2, CD14, CD163, CD274,
CD40, CD68, CD84, CD86, CEBPB, CH507-9B2.1, CHMP4B, CLEC5A, CMKLR1, COXFA4L3, CREG1, CSF1R, CTSB, CTSD, CTSH, CTSL, CTSS, CTSZ, CXCL16, CXCL3, CYBA, CYBB, CYP27A1, CYTH4, DHX58,
DRAM1, DTX2, EHD1, EMILIN2, FCER1G, FCGRT, FERMT3, FFAR3, FLVCR2, FOLR2, FPR3, FTH1, FTL, FUCA1, GAA, GM2A, GPR132, GPR137B, GPR84, GRAMD1A, GRINA, GRN, HCK, HELZ2, HEXB,
HLA-DRB1, ICAM1, IER3, IFI30, IFI35, IFIH1, IFNGR2, IL10, IL10RA, IL15RA, IL1B, IL1RN, IL27, IRAK2, IRF5, IRF7, ITGAX, KCNN4, KMO, LACTB, LAMP1, LAP3, LAPTM5, LGALS9, LGMN,
LILRB1, LILRB2, LILRB4, LILRB5, LITAF, LY96, MAN2B1, METRNL, MGAT1, MMP19, MMP9, MS4A4A, MSC, MYO9B, NCF2, NEURL3, NFKB1, NFKB2, NFKBIE, NINJ1, NIPAL4, NPC2, NPL, NR1H3, OASL,
OGFR, OSCAR, PARP12, PFKFB3, PIK3AP1, PIK3R5, PILRA, PIM3, PKD2L1, PLA2G7, PLAUR, PLD3, PLEKHM2, PLEKHO1, PLEKHO2, PRKCD, PSAP, PTPN1, RAB20, RAB7B, RASSF4, RELB, RHBDF2, RHOG, RNASE1,
RNF19B, S100A11, SBNO2, SCPEP1, SERPINB2, SIGLEC1, SIGLEC9, SIRPA, SLAMF1, SLAMF7, SLAMF8, SLC15A3, SLC2A6, SLC43A2, SLC43A3, SLC49A3, SLC7A7, SLCO2B1, SOCS1, SOCS3, SOD2, SPHK1, SPI1, SPSB1, SQOR,
SRC, STAB1, STAT5A, STX11, TCIRG1, TICAM1, TLR2, TMEM51, TNFAIP2, TNFRSF14, TNFRSF1B, TNFSF13, TNIP1, TNIP3, TOM1, TPP1, TRAF1, TREM2, TRPM2, TYMP, TYROBP, UNC93B1, VAV1, VSIG4, ZC3H12A
